Organism: Homo sapiens
Source: ChEA3 tissue library, ovary
Content: genes co-expressed with the factor in samples of this tissue

Co-expressed genes (300):
RP4-575N6.2, PGAM4, ZBTB3, RPL13P4, DOCK11P1, SERINC4, GLRA3, RPS20P24, ZNF807P, RP11-274J7.3, CTD-2540L5.9, DPH3P2, RPS27AP2, MYCT1, CTD-3035D6.1, AC004893.10, OR52X1P, NANOGNBP3, KRT18P31, PDE4DIPP4, DHX9P1, CTD-2521M24.4, RP11-506B6.7, SETP4, PAIP1P1,
RP5-827C21.1, NPIPA8, PABPC1L2B, RPS8P3, FEM1AP4, GAB3, CTD-2014B16.2, SETD4, RP11-293A21.2, RP11-390M11.1, ATXN1, FTH1P23, GS1-44D20.1, RP11-388M20.7, RP11-578F21.3, NPIPA5, KAT2A, RP11-416N13.1, AC008746.5, TTC29, ADAM21P1, ASB11, SEC14L5, CYP7B1, HNRNPA1P14,
SNX18P3, KCNQ5, SLC35G4, POU6F1, EEF1A1P22, RPL7P41, ZNF326, MTND2P12, RNF122, PECR, RALGAPA1P1, RP11-211N8.3, DDX31, RP11-176H8.1, AC003002.6, FKBP14, TUBGCP5, CHEK1, RALGAPA2, CHST5, P2RX3, FANCE, SUCLG2P2, GIN1, ZNF415P1,
EEF1A1P15, PTDSS1, FOXI3, GAPDHP38, MTCO3P22, HSP90AB3P, NOL12, RABL2A, RPL23AP36, NPM1P26, LAGE3P1, MKRN5P, ACBD4, FDPSP7, EEF1A1P3, ZNF347, FBXO15, KHDRBS3, SPDYE9, RPS6P25, TBC1D32, CALML4, EEPD1, ANKRD13C, AMN1,
GAPDHP46, RP11-390P2.2, GTF3C2, MAST1, METTL5, NDUFB4P11, GS1-124K5.12, DUOX1, MUC6, TRNT1, MIOX, CFAP46, DENND2D, LRIG2, PRORSD1P, TM4SF20, CH17-472G23.4, ZNF683, FTH1P20, RNF8, SDF2, TPST1, BCLAF3, ZNF286A, GAPDHP40,
PODNL1, AL023806.1, CIRBP, XRRA1, C6orf118, RPL5P4, RP4-730K3.3, HAVCR2, DOK2, DEAF1, VWA5B1, TMEM213, SHC3, SPDYE11, LRRC2, SEPTIN7P9, ZNF438, SH2D1B, GFRA2, ZBTB35, RPF1, KRT2, ZNF558, MYOZ3, RP11-483G21.3,
FAN1, LINC00674, RP11-266I3.1, AF011889.5, MTND6P3, SMG9, CRYGN, STEEP1, SLC52A3, KIF19, BBS1, TMEM186, LGMN, DNAJC22, EEF1A1P27, XKR9, SUGT1P3, CRLF2, SUZ12P1, RP11-510I21.1, MAP3K6, CD300A, ZNF141, PDE4A, RP11-162G10.1,
MED18, RP11-404P21.8, HSP90AA2P, ZNF667, MYRIP, HERC6, RABGAP1L, HRNR, SIGLEC15, TBC1D8, DRAXIN, ZNF554, ZNF780A, TRIM13, ABHD1, PRXL2C, RPS11P6, PAEP, RP11-849H4.2, SLC1A2, AC110926.4, PDHX, HOGA1, ZBTB39, TRIM22,
TRIM71, MTMR14, PRR23C, GDF9, MARCKSL1P2, MTO1, SLC4A5, SWAP70, ZSCAN5A, BIN3, RP11-1264N5.1, RECQL5, CCDC40, CLPX, UBE2MP1, APOD, CFAP44, CBX7, TBC1D3JP, SPIN2A, ZNF821, DNAJC12, ZNF473, IFT22, EEF2KMT,
MTCO1P1, CD163, SLC25A16, FAM184B, ZNF665, HOPX, MRPL45, TMEM256-PLSCR3, KLF17P1, JPH2, CTD-2331H12.8, RP11-989E6.13, ZNF555, ICA1L, SNX29P1, ERFE, BDP1, AIPL1, ZNF613, TLR5, AC003006.7, AGO2, SPDYE10, RBM11, RSKR,
NBPF3, ZNF763, CLCC1, BST1, RHBG, LANCL3, AGER, DALRD3, DEMA1, LRTOMT, SLC18A2, LRRC38, RPL3P7, ZNF674, EEF1A1P29, ACSM2B, FASLG, EEF1A1P30, ATP6V1G2, PTCH2, CROCC2, PRAMEF19, PIK3C2B, CMKLR1, GLB1L,
ANKRD23, AMD1P4, ZNF333, TMEM63A, DCLRE1C, KAT8, KIAA1755, JOSD1, NLRP13, PMCHL1, CNOT2, SPECC1, MZF1, FLJ42102, TREM2, RHBDD1, FAM227A, B4GALNT3, CFAP74, AC096579.13, MS4A10, MMRN2, PHF12, SLC16A6P1, GPRASP3

Transcription factor: ZNF577 (zinc finger protein 577)
